Organism: Homo sapiens
Source: Harmonizome dataset DISEASES Text-mining Gene-Disease Association Evidence Scores
Set type: disease
Association: gene-disease associations from automated text-mining of biomedical literature
Measurement: association by text-mining

Genes (23):
SLC35A1 FERMT3 ITGB2 CD53 SELE CD226 ITGAM SELL ITGA4 ESAM SP1 FYN VCAM1 ICAM1 CXCR2 EDA ITGAL C3 SMAD2 RAC3 RAC1 CXCL12 SELP

Gene set: leukocyte-adhesion deficiency syndrome
